# COTININE

Organism: Homo sapiens
Source: DGIdb

Targets (6):
- CYP2A6 (cytochrome P450 family 2 subfamily A member 6): PharmGKB
- PSMA4 (proteasome 20S subunit alpha 4): PharmGKB
- CHRNA4 (cholinergic receptor nicotinic alpha 4 subunit): TTD
- CHRNB4 (cholinergic receptor nicotinic beta 4 subunit): PharmGKB
- CYP2B6 (cytochrome P450 family 2 subfamily B member 6): PharmGKB
- NAT1 (N-acetyltransferase 1): PharmGKB
